Organism: Drosophila melanogaster
Source: Gene Ontology annotations
Aspect: biological process
Evidence codes: IEP expression pattern; IMP mutant phenotype; TAS traceable author statement

Genes annotated directly (9):
- ato (atonal): involved in, IEP PMID:10704398
- beat-Ia (beaten path Ia): involved in, IMP PMID:9847240
- eya (eyes absent): involved in, IMP PMID:10704398
- Fas2 (Fasciclin 2): involved in, IEP PMID:9847240; IMP PMID:9847240
- hh (hedgehog): involved in, IMP PMID:10704398
- ptc (patched): involved in, IMP PMID:10704398
- smo (smoothened): involved in, IMP PMID:10704398
- so (sine oculis): involved in, IMP PMID:10704398
- tll (tailless): involved in, TAS PMID:10704398

GO term: Bolwig's organ morphogenesis
The morphogenetic process in which the anatomical structures of the larval eye in Drosophila are generated and organized. The larval eye in Drosophila is a relatively simple sensory system composed of Bolwig's organs: two clusters, each composed of 12 photoreceptor cells from which axons extend in a single fascicle to the brain.
Identifier: GO:0001746
Parent terms: is a eye morphogenesis; part of Bolwig's organ development
